Supraventricular Arrhythmia by ECG Finding
Homo sapiens, DisGeNET, all sources

UMLS: C0428975
Class: Laboratory or Test Result

Score 0.1 to 0.3 (11):
COL4A1, DES, EMD, FHL1, LMNA, MT-ATP6, SYNE2, SYNE1, CIZ1, CDH23, TMEM43
